Organism: Homo sapiens
Source: Enrichr library Orphanet Augmented 2021
Set type: genes associated with a disease
Resource: http://www.orphadata.org/

Genes (101):
KIDINS220 MYO9A CLASP1 MIB1 MACF1 BIRC6 AQR UBR5 UBR1 TTC3 MDN1 RTTN EPS15 DYNC1H1 SMARCAD1 PIKFYVE TTBK2 USP47 WDR7 ARFGEF2 MGA ZYG11B TULP4 TCF12 MAN1A2
TBCK ANKRD17 HERC1 TRAPPC11 RANBP2 CEP192 NBAS RPS6KC1 CLASP2 ZNF460 TAOK1 HERC2 MED13 FRYL UGGT1 VPS13A BDP1 COG5 HACE1 ERCC6L2 MKLN1 ZNF638 HECTD1 USP34 PARG
AKAP11 OPA1 USP9X NEK1 ZNF644 WRN CEP350 ECPAS VPS13C LRBA PCM1 CHD9 DMXL1 VPS13D DENND4C SHPRH ZNF451 VWA8 RAB3GAP1 FBXL4 ALMS1 ZBED6 TTC21B BRWD1 TNKS
PHF3 REV3L ZZZ3 ASCC3 MTR TAS2R31 ZMYM4 TET1 SKIC3 CHD6 VPS13B TAS2R30 FER EXOC4 GIGYF2 CPLANE1 BLTP1 ASH1L UBR4 ALS2 UBR3 RAB3GAP2 TRIP12 TP53BP1 USP24
RC3H2

Gene set: Short stature-optic atrophy-Pelger-Huet anomaly syndrome ORPHA:391677
